Organism: Gallus gallus
Source: miRDB v6.0
Method: targets predicted by MirTarget, scored from 50 to 100; a score above 80 is most likely real

Predicted targets, score 80 to 90 (6):
PPP1R1B, GSPT2, PFKM, C2orf72, LGALS1B, HMP19

Predicted targets, score 90 to 100 (1):
- FOXA1 (forkhead box A1)

Transcript models since retired from RefSeq, score 80 or more (2):
XM_015273040, XM_015287468

microRNA: gga-miR-12216-5p
